Organism: Rattus norvegicus
Source: Alliance of Genome Resources disease annotations
Evidence codes: IEA electronic annotation

Associated genes (1):
- Dscaml1 (DS cell adhesion molecule-like 1): implicated via orthology, IEA based on dscaml1 (Dre)

Further genes annotated to more specific terms (73):
Ackr3 Myh3 Slc25a5 Polg2 Twnk Rrm2b Ntrk2 Myf5 Fgf14 Pax6 Tubb4a Hoxa1 Mafb Rpgrip1l Slc25a5-ps11 Tubb3 Phox2a Ahr Piezo1 Sod1 Zc4h2 Robo1 Frmd7 Ahi1 Sall4
Slc25a4 Piezo2 Colec11 Mgme1 Tubb6 Tfam Tubb1 Gpr143 Rnaseh1 Dguok Ryr1 Dna2 Chn1 Tubb5 Tk2 Tardbp Myh6 Myh13 Myh2 Col25a1 Mapt Slc38a8 Myh7 Tubb2a Nat2
Slc9a6 Slc25a5-ps9 Polg Myo7a Bmp4 Tubb4b Kif21a Cacna1a Kars1 Myh7b Nat3 Myh15 Map2k6 Slc25a31 Foxl2 Cep290 Rrm1 Tubb2b Nat1 Tmem67 Ogg1 Top3a Myh4

Disease: ocular motility disease
Disorders that feature impairment of eye movements as a primary manifestation of disease. These conditions may be divided into infranuclear, nuclear, and supranuclear disorders. Diseases of the eye muscles or oculomotor cranial nerves (III, IV, and VI) are considered infranuclear. Nuclear disorders are caused by disease of the oculomotor, trochlear, or abducens nuclei in the BRAIN STEM. Supranuclear disorders are produced by dysfunction of higher order sensory and motor systems that control eye movements, including neural networks in the CEREBRAL CORTEX; BASAL GANGLIA; CEREBELLUM; and BRAIN STEM. Ocular torticollis refers to a head tilt that is caused by an ocular misalignment. Opsoclonus refers to rapid, conjugate oscillations of the eyes in multiple directions, which may occur as a parainfectious or paraneoplastic condition (e.g., OPSOCLONUS-MYOCLONUS SYNDROME). (Adams et al., Principles of Neurology, 6th ed, p240)
Identifier: DOID:1279
Synonyms: conjugate gaze spasm; conjugate gaze spasms; convergence excess; Convergence Excesses; Convergence Insufficiencies; Convergence Insufficiency
Parent terms: is a central nervous system disease; is a eye disease; is a cranial nerve disease
Child terms with annotated genes: Athabaskan brainstem dysgenesis syndrome (1); Christianson syndrome (1); congenital fibrosis of the extraocular muscles (12); Joubert syndrome 3 (1); Joubert syndrome 5 (1); Joubert syndrome 6 (1); Joubert syndrome 7 (1); ophthalmoplegia (52); strabismus (6); third cranial nerve disease (1); pathologic nystagmus (9)
